Relations of Homo sapiens FAR2 in MSigDB transcription factor motif sets, through Pathway Commons

FAR2 has its expression controlled by DDIT3; LEF1.